megalencephaly-polymicrogyria-polydactyly-hydrocephalus syndrome 2
Homo sapiens, GenCC gene-disease validity submissions

Identifier: MONDO:0014407

Genes (1):
- AKT3 (AKT serine/threonine kinase 3): strong (autosomal dominant, Genomics England PanelApp); strong (autosomal dominant, Illumina) PMID:15713641 PMID:22729224; strong (autosomal dominant, Labcorp Genetics (formerly Invitae)) PMID:18813315 PMID:21159799; strong (autosomal dominant, PanelApp Australia) PMID:22729224
